# SK-N-MC-IXC

Organism: Homo sapiens
Source: Enrichr library DepMap WG CRISPR Screens Sanger CellLines 2019
Set type: genes whose CRISPR knockout reduces the fitness of a cancer cell line
Resource: https://depmap.org/

Genes (924):
LAMB4, MRPL2, CIAO2A, LRIF1, EMC1, DROSHA, MED29, ATL2, NOP9, EIF1AY, SNRPA, ASIC1, HEMK2, DCP2, LARP4, MAD2L1BP, P2RY10, KIDINS220, NBAS, S100G, ELOF1, BRAT1, NIPA2, RALBP1, SRP72,
RAD9A, N4BP2, HSP90AB1, RAB6A, RTEL1, WDR24, HSPA14, PHF3, ARL15, NDRG3, MIS18BP1, PPT2, PQBP1, ACSM1, ADAT3, CYC1, EAPP, IMPDH2, MRPS5, CD8B, ZRANB2, UBE2N, DNMT1, TSLIG3B, MKLN1,
BEX2, RIT1, IFT81, IER3IP1, GYPB, MRPS33, FAR2, KLHL11, MIX23, INTS13, LARP1, KDM2A, PDCD6IP, RWDD2A, UQCC3, STEEP1, G3BP2, CENPP, SART1, PDS5A, NCF1, EMC7, UROD, UTP23, TELO2,
GTF3C4, FDXR, ALG13, LY96, SUMO1, GAPDH, DIS3, VMA12, TRIM28, AHCY, CYLD, CABCOCO1, MRPS6, KIFBP, BAP1, CFAP20, MRPS18A, MLLT10, EFR3A, PDC, MRE11, CCDC158, CDAN1, BKGD, GLOD4,
MRPL11, RNF123, DOLK, KLF17, CLTA, OSBPL1A, RANBP1, COA5, POLG, ZBTB8A, PPAN-P2RY11, GDA, PDE1A, PSMG1, MRPL10, COX7C, FMC1-LUC7L2, TRIM49, BAK1, PAF1, ZNF443, ESCO2, NSMCE4A, DDX28, NMT1,
PNKP, IDI1, GPHRA, SNRNP48, NOC3L, ELP2, H2AC19, FAM86C1P, LRRC39, ASCC3, CENPO, RHOT1, TUFM, C1orf105, SUMO2, TNPO1, BARD1, SPMIP5, SAT2, USP36, TEFM, KBTBD2, RBL1, CDK12, AIRIM,
ABI3BP, RIPK3, CDIN1, XPO5, MARS2, PAXBP1, ORC5, EBLN1, ADH5, EIF3H, NT5DC3, MRPS16, CTU2, KAT5, UQCR11, TADA2A, COX19, MRPL39, WFDC13, YEATS2, MTRF1, SRPRB, RAB7A, TWNK, RHOF,
OIP5, LY75-CD302, MRPL14, YTHDF2, NDOR1, POLE3, LIG3, WFDC11, LINC01565, TIMM29, TIMM23, CHCHD1, TMEM242, NT5DC1, AGO3, LAGE3, PIP5K1A, KCTD10, GNA13, PLXNA1, PNISR, RAD51AP1, CSTF1, IRS2, MRGBP,
OTUD6B, INTS5, CCDC140, KCTD6, MAGOHB, NDUFA13, BTBD7, POU5F1B, PERP, SLC25A5, NSMCE2, LGI1, IFNL2, KIF20B, ADAMTSL4, DSCC1, NDUFS7, MOCS3, GIT1, ATP5PO, NAE1, ZW10, COXFA4, BRD1, SUZ12,
ADPRM, PPCS, GLRX3, FLRT1, GPX4, CCNL1, TAF13, KCNRG, PRAC1, MRM3, GID8, ARPC3, GTF2H4, TAF2, GET4, TAFAZZIN, MRPL57, ILDR2, KRTAP4-8, MCMBP, RILP, DLST, VCX2, MRPS35, PPP2CA,
AMY2B, NFYB, FLI1, ARFRP1, ZDHHC3, KPNA4, MAN1A2, ANKRA2, PTMS, RPN2, USP12, NKAPD1, TSEN34, BCAN, PNPLA8, MAGEB5, ARID2, NUFIP2, NIT2, RANBP2, TPRKB, MRPL30, FAM168A, PPP1CA, NUP35,
PARS2, ZNF441, USP7, ARL14EP, NT5C1B-RDH14, NDUFAF6, INTS15, YY1, GTF3C5, MSH3, LARS2, MT1B, LOC81691, ZNF844, ABCA12, RWDD4, PFKM, MRPL54, SSBP1, HNRNPM, AP3M2, ERF, TAF1D, SLC25A26, PITRM1,
CSTF2, NOC4L, RRP36, PROS1, TIMCC, CFAP210, PTPMT1, RBM10, ORC2, MRPL9, ETFRF1, DNLZ, MAP1LC3B, VPS53, CD86, ATP5PD, MCPH1, ANLN, EARS2, TDP2, RPL39L, ATM, IPO7, CMTR1, AP1S2,
MMS19, VPS4B, KLHL41, RDM1, UQCR10, CSNK2A1, POLRMT, COPS3, TAMM41, AGR3, HAGH, DDX42, FTSJ3, NPL, GCNT3, MARCHF5, ACTR8, RTRAF, CENPH, ACTR3B, ZC3H3, GOLT1B, HSD17B12, CDK2, GZMA,
CNOT9, BOLA3, E4F1, VPS72, SEC63, LAMA3, CLK2, COG6, ATAD3A, DIAPH3, SLC39A10, TMEM216, BSND, CENPF, PSTK, TSEN2, CLDND2, LIAS, TAF8, PLA2G10, TIMM8A, CD3D, EIF3L, APIP, ATF6,
NOSIP, MZT2A, VPS29, MRPL55, PGBD3, POLR3D, TFAM, SUGT1, KCNH5, SKIC3, RIC1, NDUFB8, EMC4, BNC1, H2BC5, CSDE1, VMA22, ZNF549, H2AZ1, MOB4, NR1H4, BATF, NDUFB4, EBPL, ATP5F1C,
BIRC2, TMEM258, PGS1, MRPL23, NCDN, GET3, HUS1, GEMIN2, ATP2B1, MRPL45, DHPS, MRPL21, SLC25A38, PZP, TNNC2, METTL3, EIF4G1, RNF34, NDUFA3, TMSB4Y, PCDHGA1, BPTF, USP30, MRPL51, MRPS27,
SKAP2, OGDH, UROS, TUBG2, MYBL2, VMA21, MRPL44, NELFE, ATP2B4, BTF3, MRPS22, FRG2C, C10orf88, TTF2, ATXN3L, UBE2S, SMS, MIS18A, KPNA2, MRPS25, ALDH9A1, H2AC18, CENPT, CCDC9, MRPS18C,
FLNB, MRPL47, MTPAP, LMNA, CDIPT, ENO1, FAM184A, METAP2, MRPS31, JPH1, ISCA1, TPI1, UBE2Q2, TBK1, RAVER2, RPS19BP1, HIGD2A, HNRNPA2B1, PFDN5, MVD, FOXK1, MRPL28, WDR73, CDCA5, ADCY2,
CHTF8, ELOVL4, PCDHA3, DYRK1A, COQ4, XAGE3, CPSF4, PPP5C, GLMN, ADHFE1, SPPL3, BRPF3, FAAP24, MRPL42, TRAIP, ZNF519, TSEN15, LYPLA1, VDAC2, PPP1R15B, IFIT2, ATP1B3, XRCC1, RAD51D, ELP5,
RARS2, NOP2, MOGAT1, UQCRC2, FAM204A, MAEA, NXF2, ATP5PF, EIF4E2, GPHRB, FUT4, TMEM14B, LSM10, PIWIL2, KLRC4, DIDO1, MRPL48, ZFC3H1, LMO7DN, MRPS11, PIK3CB, IPCEF1, OCM2, RFWD3, PPIL1,
PAPOLA, NUDCD3, ADAR, TSFM, NDUFC1, SNX16, FBXO42, UBE2K, MRPS2, SLC38A2, KPNA3, NDUFS2, KHDRBS1, GNB1L, BUD13, SLC34A2, ARMCX1, ABCA13, CTDNEP1, CRLS1, STAG1, FECH, DAZL, DHX30, RMI1,
LPA, MMGT1, DDA1, LPCAT3, ARFGEF1, ZMAT5, WDR7, ACTR3, FNTB, NDUFA8, QRSL1, MRPL49, MTIF2, DNAJA4, MRPL38, TNFSF4, KRTAP5-5, BCS1L, GNGT1, STX5, SREK1IP1, NFU1, FMO3, TBL1XR1, ZNF630,
PLPP2, ZNF285, KDM8, MRPL33, DCLRE1B, EMC3, ARL14, NUP188, MRPS9, FAM133B, EP400, NDUFAF1, ATAD5, GOLGA8M, TTC9C, PSG2, TRAM1L1, CEP55, AMFR, STT3A, GTF2H3, BOD1L1, GFM1, CH25H, HSBP1,
HEXIM1, PGK1, LRRC52, TM4SF18, THOC6, DEFB108B, IFNGR1, HSCB, CFL1, GTF2I, CLDND1, GPR155, SEC62, NDUFC2, MRPS34, PFN1, PDSS1, NDUFA10, MTG2, NOLC1, ZFR, TFB2M, MMP10, OSBP, OTUD5,
ADAM2, TVP23C-CDRT4, NKAIN2, PHF21A, PDCL3, EEFSEC, OGA, EIF3K, PSMD8, HEPN1, SNX14, CD48, RPAIN, MITD1, CFDP1, CAND1, SHLD2, PIK3C3, PPA2, MRGPRX3, CEP135, PPRC1, ZBTB41, TMEM71, H3C15,
NCSTN, MRPL50, MAGEA2, PTPA, RGS13, MRPL41, COX4I1, HPCAL1, RNF8, CHD4, VPS13D, THAP11, CKS2, LSM14A, ZNHIT1, ZNF569, OSTC, PPAT, WDR83, DDX19A, ARF6, ZC3H18, DPAGT1, TRMT6, OXA1L,
LRRC37A3, MRPS12, ANAPC15, ZNF143, SNRPC, CHCHD2, DCAF15, NDUFS8, XRCC3, ARPC2, KCTD9, MRPL17, NRAS, ARL2BP, CHCHD7, PRAME, KTI12, ACTR1A, SLC49A4, AASDHPPT, ANKRD34B, STK3, OCIAD1, ITGA2B, TRIM61,
MICAL1, ATP5PB, CLASRP, REPS1, NDUFB6, DDX51, SMG7, ZBTB2, ASAH1, NUP42, RAP1B, YEATS4, CBLL1, AMY2A, ASH2L, MRPS30, PDCD5, MED26, ASF1A, FEN1, GLRX5, MED8, REEP2, MRPL53, RTTN,
NRDC, L3MBTL1, NXF2B, BBIP1, CYP39A1, BANK1, LIG1, NAA30, COX20, RTCB, TRA2B, ZNF69, MRPL15, RPS6KB1, MRPL16, PSMC5, COX6B1, ZNF561-AS1, NACA, EXOC2, CMC1, PA2G4, ISY1-RAB43, HYOU1, DNAJC11,
ING3, CAB39, SMCHD1, TMX2, LYRM2, BIVM, VPS37A, NDUFB7, CIP2A, MCTS1, XRCC2, YME1L1, ERGIC2, NPHP3, DDX11, NDUFB2, NANOGNB, IRAG2, FDPS, DOHH, ATP5MGL, SPAG5, CTAGE9, ERI1, E2F6,
FCGR1A, NOL4, IGF1R, KANSL1, MBTD1, PPP4R3A, TOMM20, NDUFAF7, DNAJB6, KIF14, ISCA2, TEN1, WAPL, FARS2, WDR74, AMBRA1, ZCRB1, RAD51B, ALAS2, SSX3, CCDC90B, ZC3H13, MBTPS1, RNF168, RPUSD4,
PPIH, TBCE, OBI1, ACR, NDUFA2, BCL2L12, FASTKD5, IDH3A, YIPF3, FXN, RNASEH2A, GNG5, PWWP3B, KNTC1, ACSM6, CSH2, MBTPS2, RPN1, NOL11, PRAMEF22, PIAS4, MRPL46, SPATS1, GABPB1, SLC25A33,
DNAJC19, AARS2, PI4KB, UGT2B15, TTC4, SEPSECS, TRMT61A, CELSR2, XPR1, METTL18, NDUFA11, TOE1, HSPD1, CTU1, MOB1A, ECSIT, H2BC14, LRPPRC, CUL2, INTS12, WDR55, PALS2, MRPL43, C1GALT1, BAZ1B,
DPY30, SFSWAP, NXF1, EMC2, ARL1, STIL, RNF4, SACK1D, ANP32B, THRAP3, NDUFS5, CCDC144A, SDHD, CCAR1, SEC61B, CCDC174, PARP11, SRSF6, CIRSR, TM9SF3, POLR1D, NSFL1C, MED1, ATP5F1B, MTO1,
CYP27B1, PCYOX1L, TXNRD1, ZMAT2, ARL14EPL, H4C3, KAT7, CARS2, UQCRQ, CDH11, ATP5MC2, NDUFA9, CDH24, UBQLN4, CHORDC1, DDX1, UQCRH, VRK1, RERE, CERS2, EIF4H, TOMM70, RPRD1A, DNAAF10, CYCS,
CLCN3, MRPL24, TACC3, PIGY, NDC1, COX5B, TIMM22, TAF5, NR2C2AP, FUT8, PRP4K, METAP1, ALKBH8, ITGAV, NSMCE3, ATP10D, SDHB, HMGCLL1, KIF20A, ZNF468, NELFA, AMTN, MCL1, KIF3A
